GO term: negative regulation of neuron projection arborization
Species: Rattus norvegicus
Database: Gene Ontology annotations
Description: Any process that stops, prevents or reduces the frequency, rate or extent of the process in which the anatomical structures of a neuron projection are generated and organized into branches.
Identifier: GO:0150013
Synonyms: negative regulation of neurite arborization; negative regulation of neurite branching; negative regulation of neuron projection branching
Parent terms: is a negative regulation of cell projection organization; is a negative regulation of developmental process; is a regulation of neuron projection arborization
Regulates: negatively regulates neuron projection arborization
Aspect: biological process
Evidence codes: ISO sequence orthology

Genes annotated directly (1):
- Spry3 (sprouty RTK signaling antagonist 3): involved in, ISO
